GO term: T-helper 1 cell activation
Species: Homo sapiens
Database: Gene Ontology annotations
Description: The change in morphology and behavior of a T-helper 1 cell resulting from exposure to a mitogen, cytokine, chemokine, cellular ligand, or an antigen for which it is specific.
Identifier: GO:0035711
Synonyms: Th1 cell activation
Parent terms: is a CD4-positive, alpha-beta T cell activation
Aspect: biological process
Evidence codes: IDA direct assay; IEA electronic annotation; ISS sequence or structural similarity

Genes annotated directly (3):
- AP3B1 (adaptor related protein complex 3 subunit beta 1): involved in, IEA
- CEBPB (CCAAT enhancer binding protein beta): involved in, ISS
- HMGB1 (high mobility group box 1): involved in, IDA PMID:22473704
